microRNA set: CHOP-ATF3 complex (GO:1990622)
Species: Mus musculus
Database: miEAA, GO Annotations indirect mature

microRNAs (8):
mmu-miR-205-5p, mmu-miR-24-1-5p, mmu-miR-24-2-5p, mmu-miR-466f-3p, mmu-miR-466i-3p, mmu-miR-466q, mmu-miR-467f, mmu-miR-669c-3p
